# PMC10326603-cd-22-0620 Supplementary Tables S1-S24 suppst1.xlsx-Table S22-Supplementary Table S22 Patterns Of Gene Alterations In STK11 Mutant And Wild-Type Cohorts STK11

Organism: Homo sapiens
Source: Enrichr library Rummagene kinases
Set type: gene sets mined from supplementary tables of open-access papers
Resource: https://rummagene.com/

Genes (64):
- AKT1 (AKT serine/threonine kinase 1)
- AKT2 (AKT serine/threonine kinase 2)
- APC (APC regulator of Wnt signaling pathway)
- ARID1A (AT-rich interaction domain 1A)
- ATM (ATM serine/threonine kinase)
- ATR (ATR checkpoint kinase)
- ATRX (ATRX chromatin remodeler)
- BCL2L1 (BCL2 like 1)
- BCORL1 (BCL6 corepressor like 1)
- BRCA2 (BRCA2 DNA repair associated)
- CCND1 (cyclin D1)
- CCNE1 (cyclin E1)
- CD274 (CD274 molecule)
- CDKN2A (cyclin dependent kinase inhibitor 2A)
- CDKN2B (cyclin dependent kinase inhibitor 2B)
- CHEK2 (checkpoint kinase 2)
- CREBBP (CREB binding lysine acetyltransferase)
- DNMT3A (DNA methyltransferase 3 alpha)
- EGFR (epidermal growth factor receptor)
- EP300 (EP300 lysine acetyltransferase)
- FBXW7 (F-box and WD repeat domain containing 7)
- FGF10 (fibroblast growth factor 10)
- FGF12 (fibroblast growth factor 12)
- FGF19 (fibroblast growth factor 19)
- FGF3 (fibroblast growth factor 3)
- FGF4 (fibroblast growth factor 4)
- FGFR1 (fibroblast growth factor receptor 1)
- GNAS (GNAS complex locus)
- IRS2 (insulin receptor substrate 2)
- KDM5A (lysine demethylase 5A)
- KDM5C (lysine demethylase 5C)
- KDM6A (lysine demethylase 6A)
- KDR (kinase insert domain receptor)
- KEAP1 (kelch like ECH associated protein 1)
- KIT (KIT proto-oncogene, receptor tyrosine kinase)
- KMT2D (lysine methyltransferase 2D)
- KRAS (KRas proto-oncogene, GTPase)
- MCL1 (MCL1 apoptosis regulator, BCL2 family member)
- MUTYH (mutY DNA glycosylase)
- MYCL (MYCL proto-oncogene, bHLH transcription factor)
- MYCLP1 (MYCL pseudogene 1)
- MYCN (MYCN proto-oncogene, bHLH transcription factor)
- NF1 (neurofibromin 1)
- NFE2L2 (NFE2 like bZIP transcription factor 2)
- NFKBIA (NFKB inhibitor alpha)
- NKX2-1 (NK2 homeobox 1)
- NOTCH1 (notch receptor 1)
- NOTCH2 (notch receptor 2)
- NOTCH3 (notch receptor 3)
- PBRM1 (polybromo 1)
- PDGFRA (platelet derived growth factor receptor alpha)
- PIK3CA (phosphatidylinositol-4,5-bisphosphate 3-kinase catalytic subunit alpha)
- PTEN (phosphatase and tensin homolog)
- RB1 (RB transcriptional corepressor 1)
- RBM10 (RNA binding motif protein 10)
- RICTOR (RPTOR independent companion of MTOR complex 2)
- SMARCA4 (SWI/SNF related BAF chromatin remodeling complex subunit ATPase 4)
- SOX2 (SRY-box transcription factor 2)
- STAG2 (STAG2 cohesin complex component)
- STK11 (serine/threonine kinase 11)
- TET2 (tet methylcytosine dioxygenase 2)
- TP53 (tumor protein p53)
- TSC2 (TSC complex subunit 2)
- ZNF703 (zinc finger protein 703)

Study: PMC10326603
